Organism: Homo sapiens
Source: Harmonizome dataset TISSUES Text-mining Tissue Protein Expression Evidence Scores
Set type: tissue
Association: protein-tissue associations from automated text-mining of biomedical literature
Measurement: association by text-mining

Genes (521):
MUC5B, MUC16, KRT4, KRT3, MBD5, KRT12, MUC4, CD79A, REV1, MUC1, ICAM1, DCXR, CD4, RNGTT, MUC7, IFNA2, MMP9, RNASE3, LYZ, TSPO, CCL11, CD68, MMP3, ALB, CETN2,
PAX6, HS3ST6, KRT13, CAPN14, KRT7, MALT1, FN1, LYVE1, DNAJC15, IL1B, ODR4, TNF, CMA1, TP53, MMP1, TGFB1, HLA-C, AK2, EPX, KRT15, ABCG2, TAC1, PITX1, MUC19, AQP5,
PRSS21, TFF1, HRH1, TIMP2, TFF3, LTF, PLG, MAPDA, NGF, MUC2, TIMP1, PTGDS, PTGER3, MLANA, IVL, LAX1, TGFB2, COL7A1, MMP2, TFF2, VCAM1, LCN1, TNC, HBA2, CCL20,
DHX9, HBA1, KRT33A, COL17A1, KCTD5, DNASE1L1, GPR135, DEFB103B, P2RY2, LACRT, CD5, HS2ST1, CXCL11, ITGAM, S100A7, FGF2, IL1A, AQP3, VEGFA, DR1, LAMB4, CLN3, CAPN13, PCNA, SPRR1B,
IL11, DEFB103A, LAMA3, ZMYM5, C6orf15, KRT14, CLN5, DEFB4A, IL4, CDKN2A, TGM1, ADSL, VIP, CD55, FLG, ACE, PTGER4, HSPD1, CCR5, PIGG, CCL5, KLF16, KRT19, ALDH3A1, IL13,
CHRNG, CCN2, ALS2CL, SRCIN1, CASP3, CXCL10, HAS3, KRT1, CMPK2, CXCL8, CD44, EMC3, CHIA, YBX2, CXCR3, GJA1, ZMIZ2, TRIM37, RREB1, CDH1, PDPN, FBN1, BRI3BP, CAMP, IGHE,
IL6, MUC17, UPK1B, DNTT, ALPG, ALPL, ALPP, IL4R, PLIN2, MUC15, GLB1, RDH16, CXCL9, NDUFS3, UROS, NFKBIZ, LRAT, PLAU, TLR2, ERBB3, PTAFR, DEFB1, WDHD1, TLR3, RTP4,
TLR9, TSLP, NARF, IFNA7, IL2RA, GCNT3, KRT8, EGFR, PPT1, MUC13, SFN, AIRE, NPS, DNPH1, COL18A1, GALNT6, EVC, ITGAE, CLN6, FOXC1, FLT4, KLF4, MMP7, CCIN, TLR4,
S100A9, GAPDH, CCND1, TIMP3, HSPG2, KRT20, TTR, CRTAC1, TRDMT1, PPCDC, TACR1, XPO4, MASTL, MCOLN1, KLF12, CASP5, P2RX7, JUN, THBS1, B3GAT1, FGF1, CD46, INS, IFNA1, ACSM3,
LAMB2, CD34, BLTP1, HGD, GPR32, BCL6, EXTL2, ITGA4, PTCH1, DYNLT4, SLC7A3, CCL13, RNASE2, SAG, FGF10, IL5, TSC22D1, TLR10, KLF5, HLA-DRB1, B2M, MMD, AQP4, CHRND, IPO13,
PDC, ITGAL, TNFAIP6, ICAM3, SMAD2, SMAD7, MRPL49, HEXA, RXFP2, CD40, LTBP1, CRP, TACSTD2, PRAMEF6, STAT6, LOC102724852, CD80, CD40LG, FBLN2, KRT5, CXCL5, ELN, BAX, SPG7, S100A11,
MMP14, MKI67, FBLN5, MXD3, THBS4, ENO1, CCR3, PTGS2, GSN, DUSP22, GJB4, BCL10, BTF3, KERA, S100A8, FASLG, TGFBR2, SPDEF, S100A6, TF, ANXA5, MUC20, SPRR2A, CHRNB1, FOXP3,
PSPHP1, CSF2, BIRC3, CALCA, FCGRT, WIPI1, PTPRC, BARX2, DHRS4, SLC7A2, CD19, NOTCH1, ARHGEF19, S100A1, DMC1, PDZD11, EDNRA, CCL2, CRLF2, SERPINA5, SSNA1, FSCN2, SERPINH1, TLR5, DOK7,
DSG3, NECTIN1, MMP12, ARMC9, TMSB4X, KLF13, BCL2, CD22, PLAT, KRT6B, PRKACB, CHRNA1, ITGB1, IL2, SCO1, STAT1, MUC12, FCGBP, MIR184, PRRC2A, RASGRP1, NLRP3, EDA, GPR15, POU6F2,
CD59, RAPSN, PER2, MB, ARHGEF1, SOD2, RSAD2, MSH2, MIP, NOD2, MRAP, PRCD, VEGFC, PFN4, BBX, KLF3, BIN2, SLPI, VWF, CCL18, BCL2L11, PRTN3, FGF7, GALNT1, RET,
MPO, CIB2, IL1R1, ACTB, CCL17, CHRM3, HEY2, CRIM1, DEFA1B, KLF8, KLF7, FOXC2, CADM1, MUC6, TKTL1, IFI44, PITPNM1, ACTG1, SLC44A2, RAD50, DEFA1, AJAP1, SPRR1A, SCYL1, TNFRSF1A,
MMP8, FLAD1, TNNI2, ITGB4, PRDX2, TNNT3, FLVCR2, DEFA3, EFEMP2, KRT6A, ST3GAL3, CNTN1, CYP4B1, ARHGEF16, NCF4, FOXE1, NFKB2, KRT83, PLOD2, REEP5, SYNE1, ST3GAL4, CLDN10, LOXL1, MATN2,
HTN1, NID1, IRF6, PLD1, PDIA3, DSP, AKR7A3, SLC16A8, KRT16, KRT17, TGM2, BCOR, SAT1, PLA2G5, PDLIM1, GALNT12, ZMPSTE24, GSTM1, KLK8, KLF11, TCF12, GP5, ITGAX, IFNL2, DEFB104B,
MIR221, SPN, TPM2, CFTR, CTSV, MACROH2A1, FLT1, MAML1, HBEGF, RIPK4, MIR145, FGF3, YWHAG, SPRY4, FBN2, DCN, EFNB1, TLN1, AP1M2, PLA2R1, MSMB, AP2M1, LAMA5, SCG5, VHL,
GJA8, LRP6, SMC3, LSAMP, EPHB4, CYP20A1, ROBO4, LOX, IL33R, CISH, PHLPP1, SGSH, HMMR, AATF, E2F5, HBD, RBL2, JUP, FZD6, XRCC1, DPT, RIGI, OGG1, TP63, ECM1,
TFAP2A, LAMC2, REG1A, USF1, SPRY2, SUV39H1, YWHAB, SKP2, MFGE8, VSX1, CNMD, KLF9, EFNB2, HSP90AA1, TLR1, B4GALNT1, DSC2, TGFBR1, PLK1, VCL, RELB

Gene list: conjunctiva
The mucous membrane that lines the inner surface of the eyelids and is continued over the forepart of the eyeball. (BRENDA Tissue and Enzyme Source Ontology, BTO_0003415)
